Disease: cardiomyopathy, dilated, 2D
Species: Homo sapiens
Database: GenCC gene-disease validity submissions
Identifier: MONDO:0030300

Genes (1):
- RPL3L (ribosomal protein L3 like): moderate (autosomal recessive, Ambry Genetics); moderate (autosomal recessive, ClinGen) PMID:32514796 PMID:32870709; limited (autosomal recessive, Illumina) PMID:32514796; strong (autosomal recessive, Labcorp Genetics (formerly Invitae)) PMID:32514796; 1 more
